Complications of gastrostomy, colostomy and enterostomy
Homo sapiens, Enrichr library PheWeb 2019

Set type: genes mapped to variants associated with a trait
Resource: http://pheweb.sph.umich.edu/

Genes (25):
- CPAMD8 (C3 and PZP like alpha-2-macroglobulin domain containing 8)
- VASP (vasodilator stimulated phosphoprotein)
- LINC02864 (long independently transcribed non-coding RNA 2864)
- CRIM1 (cysteine rich transmembrane BMP regulator 1)
- FGF20 (fibroblast growth factor 20)
- GLDC (glycine decarboxylase)
- RP11-613M10.9
- TRIM5 (tripartite motif containing 5)
- KIF20B (kinesin family member 20B)
- SPANXB1 (SPANX family member B1)
- OPA3 (outer mitochondrial membrane lipid metabolism regulator OPA3)
- OR56A3 (olfactory receptor family 56 subfamily A member 3)
- RND3 (Rho family GTPase 3)
- PRICKLE1 (prickle planar cell polarity protein 1)
- CTNNA2 (catenin alpha 2)
- GAL (galanin and GMAP prepropeptide)
- LRP5 (LDL receptor related protein 5)
- PPP6R3 (protein phosphatase 6 regulatory subunit 3)
- DACT1 (dishevelled binding antagonist of beta catenin 1)
- HTR1E (5-hydroxytryptamine receptor 1E)
- EBNA1BP2 (EBNA1 binding protein 2)
- SLC35F2 (solute carrier family 35 member F2)
- NEDD9 (neural precursor cell expressed, developmentally down-regulated 9)
- TMTC1 (transmembrane O-mannosyltransferase targeting cadherins 1)
- SIPA1L3 (signal induced proliferation associated 1 like 3)
